GO term: sphingolipid catabolic process
Species: Mus musculus
Database: Gene Ontology annotations
Description: The chemical reactions and pathways resulting in the breakdown of sphingolipids, any of a class of lipids containing the long-chain amine diol sphingosine or a closely related base (a sphingoid).
Identifier: GO:0030149
Synonyms: sphingolipid breakdown; sphingolipid catabolism; sphingolipid degradation
Parent terms: is a sphingolipid metabolic process; is a lipid catabolic process
Child terms with annotated genes: sphingomyelin catabolic process (9); glycosphingolipid catabolic process (15); ceramide catabolic process (21); ceramide phosphoethanolamine catabolic process (1)
Aspect: biological process
Evidence codes: IBA biological aspect of ancestor; IEA electronic annotation; IMP mutant phenotype; ISO sequence orthology; ISS sequence or structural similarity

Genes annotated directly (8):
- Arsa (arylsulfatase A): involved in, ISO
- Asah1 (N-acylsphingosine amidohydrolase 1): involved in, IEA; ISO
- Enpp2 (ectonucleotide pyrophosphatase/phosphodiesterase 2): involved in, ISS; IEA; ISO
- Galc (galactosylceramidase): involved in, IEA; ISO
- Psap (prosaposin): involved in, ISO
- Sgpl1 (sphingosine phosphate lyase 1): involved in, ISS; IBA; IEA; ISO
- Smpd2 (sphingomyelin phosphodiesterase 2, neutral): involved in, IBA
- Vps54 (VPS54 GARP complex subunit): involved in, IMP PMID:32345721

Further genes annotated to more specific terms (24):
Acer1, Acer2, Acer3, Asah2, Cel, Enpp7, Etnppl, Gba1, Gba2, Gla, Glb1, Gm2a, Hexa, Hexb, Lct, Neu1, Neu2, Neu3, Neu4, Smpd1, Smpd3, Smpd4, Smpd5, Smpdl3b
